Factor: APC (APC regulator of Wnt signaling pathway) (part 1 of 2)
Species: Homo sapiens
Database: GTRD 20.06
Method: at least one ChIP-seq meta-cluster of the factor in the promoter, -1000 to +100 bp from the transcription start site

Bound genes (4421):
ENSG00000228265, ENSG00000264187, RRN3, AC114956.1, CST6, VPS41, ENSG00000255507, TRAPPC6A, AC106037.3, C16orf46, SPSB3, NSUN4, R3HDM2, PHAX, GTF2IRD1P1, DHX29, NUP54, ENSG00000253552, DIAPH1, ZFP36L1, FPGT, ACY1, RCOR3, USP36, PLCH1,
ENSG00000255432, DCUN1D3, LOC124903031, POLE2, DUS3L, HOXC13, GPAM, ENSG00000240790, SLC30A6-DT, NECAP1, WDR74, FASN, CDC14B, ENSG00000242337, TENT5B, TUFM, LMLN, CPA4, TRIM47, PRRC2C, ENSG00000228144, SLBP, PNO1, ZNF292, ENSG00000235237,
PDIA5, EEF1A1P23, METTL14, NVL, NKAPD1, SEC23IP, SLC35A4, RAD1, KRR1, BNIP3, MAPK1, FAM117B, ZPR1, IFT52, TMEM167B, ENSG00000278773, IL17RA, PLPP6, RNU6-987P, CPSF3, CLN5, ZNF827, OGT, GABARAP, OLA1,
ATP6V0D1-DT, MRPS17, EHD1, DPY19L3, NOP14, AC009133.4, REXO1, PBX3, GTF2B, PHF7, ATP5PO, ALG1, CORO7-PAM16, SRCAP-AS1, FAM86C2P, PCID2, ENSG00000235944, RPUSD2, WDR11, TTC7A, ENSG00000280331, ENSG00000220804, FBXL18, RPL9, FAF2,
INPP5K, KEAP1, USP40, AC005256.1, LINC02739, ENKUR, CDYL-AS1, COA6-AS1, NEK11, PTP4A2, STX18, NR6A1, COQ4, ARHGEF16, MADCAM1, PSMD12, POM121, CBX3, MAPK6-DT, MRPL27, TXNRD1-AS1, RMND1, COQ7-DT, ENSG00000280671, IFRD2,
PLEKHA8, ECHDC1, UTP25, CENPP, RASA1, PER1, TBC1D22A, CRLS1, ZHX3, RERE, LINC01392, MCOLN1, GUSBP2, TUBB3, GAR1-DT, ENSG00000273015, PIKFYVE, LIG4, PHKB, E2F3, AC104662.2, POLR2J4, CDC42SE1, PRMT5, AC110769.2,
AP2B1, TAOK3, ENSG00000268133, EN2-DT, ZNF585B, LINC03100, KLHDC8B, EMC4, KANSL1-AS1, SMG1P1, FRAT2, PHF1, PTPRS, SRSF1, TTYH2, SNORA78, FAM124A, MVB12A, GATAD1, NFE2L2, NUDT2, HBG2, CTPS1, PPAT, ENSG00000235354,
SUGCT, COPB1, KCTD3, TSR1, ENSG00000271040, CCDC97, EXOSC3, KCNQ2, LAPTM4B, BRCA1, CFLAR-AS1, PLPBP, FLCN, PIGL, ENSG00000267001, LOC102723834, HSP90AA1, TNRC6C, ENSG00000231566, CFAP69, NCBP2AS2, ERI1, TBL1XR1, AP4M1, SAMD4A,
LYSMD4, CRBN, CFAP43, PGBD1, RDH13, YBX3, CHKA, GUF1, TMEM9B, PLD6, PRKAG1, LZIC, ENSG00000281010, BOD1, NDFIP1, TBL1X, ENSG00000255517, TSLIG3B, XPO4, PSMD5, WRAP53, DCDC1, TBC1D14, ENSG00000235297, PRMT5-DT,
ENSG00000250299, RNASEK-C17orf49, YIF1B, ENSG00000272994, PLEK2, LOC124905716, ERCC6L2-AS1, GYG1, NDUFS2, SLC9A1, CDK11A, RPS3A, RAB3IL1, SETD1A, NEMP1, ICAM4-AS1, PHLDB2, RCBTB1, ELK1, FHIP1B, ENSG00000226419, SLC2A11, MIR199A2, MNT, MRPL15,
CNPY4, RNU4-18P, TYW1B, WTAP, RPP14, GALNS, XAB2, SQSTM1, AL136985.1, ENSG00000278388, ENSG00000279901, MAP3K11, RPUSD4, EFCAB7, FKBP14, AC009812.1, MIR3143, NSDHL, TMEM161B, SPPL3, SGSM3, ENSG00000226472, NKRF, EIF4G3, EIF4EBP3,
RRAGC-DT, STX16, CWF19L1, RPPH1, CSTF2T, RINT1, WDR70, GTPBP6, SLC38A12, ZBTB40, MRPS7, AC008060.4, COLEC11, WDSUB1, FOXRED2, ERMARD, THUMPD3-AS1, SNORD12C, UNC50, UCHL5, MCEE, RPL27P12, AL359710.1, KPNA3, GADD45G,
KLF10, IDH3B, PHKA2, VPS37B, ENSG00000268858, PSMA3, ZNRF3, SLC35B1, SATB2, GATA3, BTF3L4, ENSG00000260233, MIB1, DPY19L3-DT, ARIH1, CFDP1, PEX12, MAPKAPK5, PUM2, ENSG00000255139, RPL13, PDE4A, BCAS3, TMED7, SEMA6A,
CCDC192, MRFAP1, PPP4R3B-DT, CLCN2, MIRLET7A2, H2AC7, COMMD2, REXO4, TEPSIN, VPS8, TAB2, AKR7A2, TRIAP1, OGFOD3, KAT6B, HSPE1-MOB4, HIPK1, BROX, FBXL12, AL163953.1, RNFT1-DT, ZDHHC4, RAB7A, H2AC25, KLHDC4,
AL353708.3, ENSG00000279962, NFAT5, AL009181.1, PSTK, WASHC2A, FAM21EP, PUS7, TMT1B, ZNF646, SAAL1, SNRPA1, EEF2, PPP1R37, ENSG00000277502, TRIB1, TRIR, ZNF395, PRKD2, RARS1, KDM4D, MINCR, ZNHIT2, GDI2, THUMPD1,
ENSG00000255823, LOC122526780, KMT2C, HSPBP1, MIEN1, TMEM11, CCDC51, HMG20A, NDUFS6, AGFG1, RUVBL1, AC087623.3, SUPT4H1, MYO6, NDUFB6, BRMS1L, MIA2, MET, ZNF649, BTNL12P, RPL41, PER2, ARRDC3, SEC62, BCL2L11,
ZNF771, COPS7B, S100A16, RIMOC1, GLI2, TMEM167B-DT, NDUFS7, DRG1, PGAM5, FRAT1, BOD1L1, RPL31, C5orf34, AC118553.1, TIMELESS, AC080013.5, HSF1, RBM47, MAPKAPK5-AS1, IBA57-DT, ARF1, TEX15, ZFHX3, POLR3B, NIT1,
ACAT1, SLC35F2, NUDT9, H2AX, AP3S2, WDR24, RFC2, KPNA4, LACTB2-AS1, CORO7, RUFY2, ZFTA, BBS1, ZNFX1, TSR3, ZNF862, SLC39A13, DGAT2, NDUFV1, PRDM16, TPI1P2, LDHA, G3BP1, AARSD1, ENSG00000269921,
RHEBL1, EMC3, ENSG00000260170, COMMD1, THG1L, CLNS1A, YJU2B, DLX2-DT, AL008635.1, PTOV1, PSMB1, GJD4-AS1, AQR, GCLC, ENSG00000267475, LRRC57, FBXO24, ALG3, UNC93B1, NLK, NAGK, DCTN5, TRAPPC8, TMOD1, HDAC6,
GDE1, MAGI1, NDUFB3, CDK13, GGACT, SNORD101, PIEZO1, ADK, OR51B5, DMXL1, AL157888.1, PPDPF, CNPY2, METTL9, ENSG00000261002, RRM2B, ENOPH1, COTL1, ATP5MJ, GABARAPL1, HNRNPF, TPRKB, HP1BP3, AOPEP, HOXC-AS1,
NUDT21, MIR5695, BICDL1, REPIN1, PRKAG2, HNRNPA2B1, TRAM1, CUTA, ANKRD11, RNF4, CAPN7, PSMC2, PLEKHF2, PDK2, CAST, ZKSCAN4, DDX46, FBXO21, ZBTB44, ENSG00000260493, AC004875.1, SUMF2, SNHG5, HSPB8, BMP8B,
VPS33A, ANK2, FTL, BIRC5, CYREN, SENP1, NHEJ1, SLC35F6, LINC01285, DENND3, ENSG00000224727, NR1D1, ASTILCS, SLC35A3, NR2C1, PET100, RAD23A, ELK4, ZMIZ1-AS1, TOX4, ECE2, EIF2B1, ARMC8, ENSG00000230731, RNVU1-6,
AC008443.4, MST1, CDK5R1, ENSG00000180385, PAXBP1, ENSG00000278498, IFT38, ENSG00000260572, ABCC3, ZRANB2, GID8, HEXA-AS1, CDK5RAP1, SUMO2, MAGOH, IPO7, GRK6, VPS25, ENSG00000163156, RRN3P1, ICE1, HK2-DT, SF3B5, POLR1C, AASDHPPT,
IK, ZDHHC7, HYMAI, RN7SL774P, ZNF580, RESF1, DRC8, MPHOSPH10, STEEP1, ABCB8, USP34, CDCA7, UBQLN1-AS1, AC005540.1, PSMB4, RNF10, GTSE1-DT, RTN3, SYNRG, ARL6IP6, PIGT, CTR9, PSMG4, MAP3K15, WWTR1,
UBE2V1, KIAA0513, ENSG00000244490, ENSG00000272888, YPEL5, CAV1, PPOX, ENSG00000267452, FABP5P3, ARMC5, FGF1, MRPS31, ANAPC1, HPS1, AL162171.1, XPA, ENSG00000259467, DLX2, GAN, DDX23, R3HDM2-DT, DUSP28, UBN1, VWA8-AS1, LARP1,
FNIP2, PTK2B, PIM1, TIMM9, BMP2K, TPD52L1, AL139099.4, DHX38, YY1, UNC79, MTSS2, EMC8, TNS2, ISG20L2, AC018653.1, NIPA1, MIR762HG, L3HYPDH, CHCT1, TDG, CCT6P1, TLN2, ENSG00000272195, SLC25A13, TMPPE,
IRAG1, MDH2, ENSG00000233547, CCDC24, ENSG00000255198, AC100835.1, TRAF6, C19orf38, GLT8D2, ZNF572, ALDH6A1, FBH1, RNU6-939P, AL356488.2, COQ9, VPS13B-DT, ATG101, RASGRP4, AC026691.1, AC005901.1, SNORD58B, RPS21, PSMF1, ENSG00000279140, DROSHA,
LRP6, DHRS1, PDCD11, POLE, ENSG00000254973, SNRNP27, PKM, CCT6P3, MITD1, PAFAH1B3, TEF, POT1, ANKRD17-DT, LINC01547, SLC7A1, ENSG00000245958, PSMG2, USP3-AS1, ARRDC2, EIF2D, AC245052.1, ACTR6, LINC00240, QDPR, MCM8-AS1,
HGS, LOC389602, ZFYVE26, ATAD3B, C1orf35, ARNT2, MAP3K20, ENSG00000260007, PMS2, CEP162, CCN2, FSTL3, ZCCHC4, UBAP2, RNF145, REST, CHD2, AL023806.1, KAT5, MTRF1, SNORA16A, NR4A1, FBXO33, GIPC2, ENSG00000261431,
ADAMTSL5, ZNF266, GIPC1, GTF2F2, RAD18, NOL7, ANAPC4, LRCH3, CFAP221, ZZZ3, MIMS1, AATF, PXN-AS1, WASHC2C, GAR1, TTPAL, NR2F2, LAMP1, COMMD8, MAP2K7, AARS2, CLUH, CDK7, UTP23, NSRP1,
LOC105370047, ENSG00000224897, SART1, SCFD2-AS1, URB1, THYN1, AC091271.1, AC103952.1, ATAD2, DHFR, ENSG00000265451, ZNF23, CMC4, AC006483.2, PNPLA8, RBM3, F2RL1, MLEC, HIF1A, BOK, MTG1, ZC3H12A, PSMB6, AC012615.1, ENSG00000264920,
IGSF9, C1QBP, HIVEP1, ENSG00000251003, TXNDC17, COG6, NXN, UTS2B, C18orf32, MRPL45, RNPS1, KLF16, CDK4, ATP13A4, ANAPC5, SLC38A2-AS1, DUS4L, SP2, DNAJC8, MIR31, CEP170, LINC02331, FPGS, C5orf15, ATG16L1,
PPP1R13L, MED1, ATPAF1, JADE2, CREBL2, ZNF596, IDH1, METAP1D, AL021920.1, AC090844.2, ENSG00000279069, TRIP12, SLC4A2, ENSG00000260156, TBC1D4, CNNM4, PIPOX, RUNDC3B, HDAC8, DDB1, TOMM22, SSNA1, PVT1, ATP6V1H, TMEM53,
THBS4, ASB6, EMC1, CCNC, CLDN4, CCT8, C12orf57, FOXK2, ENSG00000250264, B4GALT7, ATP6V0A1, AC134772.1, GMPPB, CHMP1B, BRMS1, DPH7, TPP1, MIB2, PFKL, IFI30, HYOU1, HACL2, SEC11A, AL355581.1, DHX30,
RPLP1, TBC1D15, SOD2, PERP, RLIMP3, AC121338.2, MIR320A, SCARNA2, ENSG00000274760, P3H3, AAAS, AL138762.1, EIF3G, UBTD1, GNB2, SLC30A1, SCAF4, PXMP2, TAF6, LARP4B, RNMT, MISP3, RPS26, UCKL1, ENSG00000223508,
AGO3, PTPN21, RNF121, AVL9, AC114488.3, PSMB7, LFNG, MED18, POLR3D, NUS1, AC093503.1, F11R, WASHC4, ENSG00000261220, SPRED2, RPL37, EXOSC4, TCTA, CCDC18, EPRS1, AC211433.2, CLU, PSMC5, ENSG00000226803, PPP1R3B,
MAN1B1, ARHGAP4, GALNT2, EIPR1, ICE2, PRPF18, KAT8, ENSG00000259066, ARHGAP29-AS1, VPS52, GADD45A, CENPH, MIER2, FGD6, WIPI1, ZSCAN2, AP002433.1, GAL3ST1, AL450992.1, RSPH14, PPP4R3B, CDC45, ERLIN1, MRPL46, SNRPF-DT,
MAPK1IP1L, SOWAHB, EOLA1, TOP3B, MMUT, SNX12, AC084125.1, SNHG20, AC002470.1, ARMC6, ZKSCAN8, HMGA2, EME1, TOMM34, CCDC86, PEAK1, TWF1, PITHD1, ZNF212, BNIP1, SNHG19, RN7SKP114, EEF1B2, NDUFAB1, ZNF44,
ZFX, RPL14, FAM20C, RNU2-63P, DPAGT1, MMS19, DSCC1, ILF2, ENSG00000185607, ENSG00000182912, RN7SKP175, DMAP1, SLC25A39, MYBL1, ENSG00000239911, LSM6, ERCC3, AC084018.1, SLX9, FAM20B, C12orf76, AIDA, ARHGEF9, PRNP, AL031665.2,
AL078604.2, ENSG00000198106, CDKAL1, PNN, DPH3, RBM8A, DVL2, CCDC88C-DT, ENSG00000225727, RIOK2, NDUFAF5, BAIAP2L1, PRMT3, AC099524.1, MTIF2, RAB5B, NCOA5, NBR2, CSTPP1, RMP64, BIRC6, RN7SKP261, CSTF1, ZNF263, ENSG00000260430,
ENSG00000174840, PIH1D2, ADIPOR1, PET117, ZNF271P, SLC49A3, TGFBI, SCAI, MAZ, ENSG00000213344, TNPO3, LSM5, NFKBID, SMG5, AC134043.2, EEFSEC, IGF2, GPATCH4, SURF6, MIR31HG, MAP3K9, CHCHD7, ELAC1, DENND1A, MYO9A,
AC010327.5, AHSA2P, ARMC1, LOC105372480, GINS1, PFDN1, SRSF3, WEE2-AS1, SMNDC1, UCN2, MTOR, ENSG00000272752, ENSG00000283515, ISG15, GBA1, SNX8, FASTKD2, COX6C, TRDMT1, CYP24A1, ENSG00000254860, ENSG00000144785, IFT140, FLNA, AC027307.1,
VPS36, MCM8, B4GALNT1, TMPOP2, MAPK12, LIX1L-AS1, SLC15A4, NCBP2, USP33, TMEM82, DNPH1, MAP2K3, LTN1, BZW2, PHF13, PDE6D, PPIL3, SNHG33, ATP6V1G1, MARVELD2, MRPS18B, ACOT13, DXO, ENSG00000234494, MAML3,
ARHGAP26, MRPL16, CPNE3, SERTAD3-AS1, MBTD1, TMEM39A, CPTP, ENSG00000253603, STARD3, RITA1, GEM, TFB2M, ZBTB45, SRRM5, EPS8, MIR4754, STX2, ID2-AS1, ENSG00000261071, GATAD2A, TIPIN, SMAD5, ENSG00000260778, SLC60A2-DT, ZC3H18,
SLC6A6, LYPLA1, TAP2, RASAL2-AS1, SLF2, LINC00933, CSTF3, WDR53, ENSG00000279691, THNSL1, DDX1, PAXIP1, NDOR1, COQ3, DENND11, SCAND1, BTG1, TMEM150A, BRK1, SLX4IP, BAHCC1, RPL35, CYP1A1, ENSG00000229666, PRPF31,
BCL9L, RPL18, DYNLL2-DT, MACROD1, RIOK1, NLE1, TRMU, MED9, TMEM184A, KAT14, PYURF, CBFA2T2, EFEMP2, EIF3D, ENSG00000197536, FNTA, KHSRP, HAS2-AS1, SIDT2, AASDH, MRPL44, MTERF4, UTP18, ENSG00000282827, SLC66A3,
WWC2, TRAPPC4, EIF4E2, ENSG00000267737, FIGNL1, VMAC, ZNF195, LIG1, SEMA3B, PMAIP1, ENPP3, EIF3K, RAB11FIP1, DUSP10, ENSG00000258790, MIR3189, LOC124901405, ZNF547, CDON, ZKSCAN5, AC022146.2, SLC38A5, RPL34-DT, KLC4, STX4,
FTSJ3, B4GALT5, SFSWAP, CPLX2, SLC30A6, ENSG00000258325, RPA2, ENSG00000273432, C19orf48P, EXD2, DNTTIP2, MSX1, PNPT1, ENSG00000244513, TRIM8, SNN, AP1G1, PIK3R4, PLEKHG4, METTL25B, ISG20, AC128709.1, PKNOX1, ENSG00000260498, XKR9,
DPP9, NUFIP2, RPIA, PMPCB, TRIM5, ZNF2, SELENOK, EIF4A2, PHF3, COX16, ENSG00000224629, LOC101927557, DNM2, MIR5091, AC079305.3, BCL6, VPS45, TMEM14C, PCYT1A, CCDC22, KLHL42, TTC31, ENSG00000260000, WDR7, HAGH,
PDCD6, HERC1, PRPF19, POLI, STRA6, LOC124902108, LOC105371773, VAC14, MRPL39, RAD51AP1, TRIM41, ZNF704, EMX2OS, SLC9B1, MAEA, FAM204A, MEMO1, RBM14, NUP214, SRD5A1, TTC1, ENSG00000280987, TOR1AIP1, VLDLR-AS1, MCM7,
CARD8, UBE2F-SCLY, MUL1, DUSP4, POLR2L, SMARCD2, TMEM248, TPR, AUNIP, YARS1, ACSF3, CDC37L1, MYG1, KANK1, ENSG00000256073, RBM12B, CHSY1, UBXN6, WDR89, PI4KB, NLN, HSD17B12, MAGOHB, BOLA3, AKAP11,
G6PC3, CIAPIN1, ARHGAP45, PLAT, TIMM29, TMEM50B, ENSG00000244167, SFN, CYBC1, DCP1A, TRMT1, TMBIM6, ATXN1L, ENSG00000256632, AAMDC, FAM86EP, MIR1302-3, SMARCE1, SNHG28, ADAT2, ENSG00000283352, MTA2, MAD2L1BP, DUSP3, SLC67A1,
SLC33A2, UQCC4, GALK2, TBC1D19, HARBI1, RANBP1, ALOX5, ZNF623, ENSG00000255641, TKT, SOD1, COPS7A, MTCH2, VEZT, ENSG00000100101, TARS2, PHF5A, CDK17, ZC3H10, SYF2, KRT7, ENSG00000269590, CFAP77, ZC3H4, FRG1CP,
TTC4, RPS6KB2, MRPL54, LRCH4, VRK1, DDX60L, MYO1B, WASHC2FP, PRDX4, CBFB, TMED2, TXNL1, VASP, ZSWIM9, SREK1IP1, MRPL13, JMJD4, DTWD1, RCE1, IST1, DDX55, ACOX3, MTG2, PI4KA, LOC101929566,
ENSG00000280266, SWAP70, TBX4, ENSG00000213962, RPS29, AC100791.2, MIR4450, ALKBH3, ENSG00000277524, ATP2B4, CUEDC2, SEC63, ENSG00000229931, H2BC7, ENSG00000166848, FKBP3, ENSG00000232630, PHF12, EPS15, ELAC2, SAYSD1, YY1AP1, THUMPD2, ST3GAL5, LINC02454,
EXTL3, MRPS16, HIF3A, INPP4B, HMGN2, SMG7, ENSG00000272647, AL161785.3, RRAGC, OAZ3, NCOA2, METAP1, POLR2M, TRAPPC2B, MPLKIP, REL, LRRC58, CCNL1, MAP2K1, MRPL55, SDF2, ENSG00000230091, CES2, MARCHF8, ELOA-AS1,
ATP1A1-AS1, CRACR2B, ZWILCH, COX4I1, COPS8, NGEF, DDX18, TOPBP1, SCN4B, NFX1, CALM1, GALM, FRG1, ERLEC1, NXF1, RPL32P3, STMN3, YTHDF2, RPAP1, CAGE1, ZNF581, XPO6, ELOVL1, C5orf24, AL358790.1,
AP000769.2, DEAF1, IGF2R, FBXO36, PAK1, NOL10, TMEM69, TAB1, GPBP1L1, BAP1, RFC3, IPO9-AS1, GPHRB, ANKRD17, MAD1L1, TRAPPC2L, NPM3, PTEN, ATF6-DT, REL-DT, ZNF692-DT, KIF21A, HOXA4, DCAF8, SLC35B2,
TPD52L2, NAA10, ECD, RSAD1, GATB, TMEM116, LAMTOR4, AC073263.2, FANK1, STAG3, LRRC56, CSGALNACT2, MIR6068, ZNF138, ZNF76, PPT1, SPTLC1, GET3, FLOT1, MLLT1, HOXC9, PPWD1, DNAJB9, AIMP1, CATSPERG,
NDUFAF1, SLC25A42, SEC13, ACOT8, TP53, CUL3, MIR4512, H2BC12, GAS5, POLR1A, HEMK2, NOC4L, SNORD49A, USP2, SKA1, RNFT2, SLC25A40, CNOT7, LIN7C, ST7L, SDAD1, ENSG00000235790, SNORD95, SNORD50B, CBX5,
CBLB, RNF213-AS1, ISY1, OSTC, NUFIP1, ENSG00000258311, ENSG00000272721, PARP2, RPL27, MIR3659HG, MB21D2, ENSG00000239500, PAAF1, MRPL36, Z97198.1, ZNF101P2, RFFL, TBCD, ANKRD37, DCBLD1, CAAP1, ZNF490, GET4, UBE3D, NAT10,
POLR1G, ANKHD1-EIF4EBP3, NAPA, CFL2, MRPL53, GTF2A1, C4orf46, BRAP, SGSM1, LTBP4, AC009309.1, POU3F1, AL109811.4, TMEM208, GTF3C3, TOR1A, DACT3-AS1, SERPINB7, TTC32, SNORD27, KLF15, PIGG, MRRF, ARMH1, API5,
MSC-AS1, H4C3, CKLF, ENSG00000245904, TFAP2E-AS1, STAMBP, INO80B, ENSG00000273217, TMX2, SH2B1, MSANTD4, ANK3, R3HCC1, SUPT5H, FRMD5, ENSG00000274430, GOLGA4-AS1, LINC01347, TBL3, AC013565.3, RPTOR, PRKACA, MID1IP1, SENP2, ORMDL3,
FBXL19, COA5, TOB2, SCRN3, ENSG00000283299, SYNE2, CCDC88C, WWC2-AS2, DST, FBXW8, TENT2, HSPH1, TJP3, USP32, CYB5B, POLR2K, MCRIP2, DIABLO, DCLRE1B, ZNF609, RIN1, LAMB3, RBPJ, NDUFB9, NDUFS3,
FOS, POC1B-GALNT4, HEATR1, SLC43A1, PES1, EMP1, ENSG00000273154, ATG14, SPPL2A, CCNI, HM13-IT1, RNU6-288P, CDKL3, HCG20, MROH5, CASKIN2, FUBP1, SLC7A6, CDK10, TK2, TRCR1, CALM3, DCUN1D4, ZNF696, CAD,
ENSG00000215154, COMMD9, SNORD42B, ZNF391, MIR5087, STIM2, HES2, ENSG00000278952, ERP29, DLL4, UTRN, ARL4A, CSNK1G1, XNDC1N, DDX47, ADPRHL1, TGFBR2, EZR, ARHGEF3, ZNRF2, BEND6, PSMD14-DT, PBX1, AC084018.2, RPL39,
HES4, ARID2, HERPUD1, CRB3, SNRPA1-DT, ENSG00000228327, HPS5, ANKRD27, ELF1, SENP5, EHHADH, BHLHE41, FDXR, NRP1, EDC3, DCAF4, ENSG00000271576, FOXRED1, VPS37A, PFKFB3, DUS1L, ENSG00000245281, ENSG00000229167, HCG9, COIL,
ADPRS, ZNF48, PIAS4, ZNF770, SPP1, ENSG00000256966, RPS21-DT, DTWD2, CLASP2, CETN2, BRIP1, VTI1B, PSMC1, KLK6, PDIA4, CENPA, POLR1H, SNHG1, SMAD6, AHNAK, LEPR, CLHC1, SP6, C2CD2L, PPT2-EGFL8,
NAB2, ATOSB, JRK, EDC4, VGLL4, GOLGA3, MICU2, GTPBP4, OGA, LINC02453, ENSG00000257327, OCIAD1, MIR4470, SAE1, ACVR1B, PPP2R3C, EXOSC8, MED23, BKGD, KRT18P55, MTHFD2L, TMX2-CTNND1, GARNL3, ZNF107, BRF2,
ZMIZ1, ANKMY2, SGSM2, KBTBD3, TINAGL1, TAF1, ALG5, IRAG2, C1D, ENSG00000223669, TCERG1, MCRIP1, TFPT, EPM2A, YIPF2, DPP7, RNF19B, ENSG00000253320, CD22, WBP4, LNC-LBCS, B3GALT4, NEAT1, SELENOW, PEPD,
RNF166, NFKB2, CCDC174, NUP42, TMEM87A, WDR27, ZFAND2A-DT, MIR4519, LIG3, COG2, IL17D, ATP5MG, GRIPAP1, COMMD10, RBM42, GFI1B, TNPO2, ING4, UCA1, ATXN7L1, RPL30, AC010319.3, ENSG00000228274, PSMD6, KRTCAP3,
ENSG00000064489, DIXDC1, RAE1, IRF3, CIMIP4, PSMD3, LINC01910, SEC22B, PRKACB, ENSG00000279692, ENSG00000281311, MDH1B, BTBD19, SPRING1, CTHRC1, USP16, CSKMT, PFN2, NOCT, PAXIP1-DT, TLL1, CPEB3, SLC41A1, CSTF3-DT, PRXL2C,
TMEM254, SUCLA2, GTF2IP12, AC233992.3, JPX, TNIP2, CROCCP2, RETREG2, BRCC3, CBX8, RPS6KA4, MIR193BHG, ENSG00000254929, PPCDC, ENSG00000259843, AC105935.1, ERCC8, FHL1P1, LPIN1, GNA13, CFAP251, SCFD1, TGIF1, ENSG00000238290, TMEM11-DT,
MECR, NDUFAF4, ZMYND8, MCC, CDC37, SPOUT1, SLC35E1, ENSG00000224467, HBP1, CASZ1, ZC3H7A, NEK10, DGCR8, GRHL3, HMGB1, RABGGTB, FPGT-TNNI3K, CNPPD1, AC087280.2, PRDX6, SMG6, GPRC5C, ENSG00000272273, LOC124902769, RPS4X,
PPP2R3A, SIRPG, XRCC4, CFAP20, UBE2Q1, ZCCHC2, INTS5, GEMIN7, KRT7-AS, EPM2AIP1, NFIB, RAB2B, OSGEP, TMEM260, CIDECP1, SLC9A6, TMEM18, WDR25, UBXN1, TRMT44, BRWD3, MYNN, LIN54, PEX1, CCNB1IP1,
CTSB, SUPT16H, TSPAN12, HSPA9, SPNS1, TUT1, CTNND1, LINC02901, LOC107984643, RPL7A, ENSG00000170919, SGPL1, FBXO28, GADD45GIP1, RMDN1, AC125494.1, LRSAM1, SNX15, RAB21, AC067930.1, RNU6-314P, ABHD16A, CRELD1, OXLD1, ENSG00000258623,
RPL22L1, SLC25A3, MGAT4B, MOCS3, DPH1, BEND3, HNRNPL, NIBAN2, MND1, MAN2C1, SLC29A1, TNS4, ITGB1BP1, LOC107986277, FIBP, RAB5IF, PCBP1-AS1, INTU, LIN52, ACAD8, UMPS, SH3YL1, CLASP1, ENSG00000253695, ARPC5L,
CLTC, YTHDF1, METTL15, TTLL12, KLRK1, TRMT2A, ENSG00000233098, ENSG00000196295, ARK2N, ENSG00000145979, GATAD2B, NOP56, MAP4K1, PITPNA-AS1, ENSG00000278013, ENSG00000258957, THAP6, SLC12A7, HSPD1, PGBD4, PRPF39, SMC3, PINX1, SIPA1, VWA8,
TSSK6, LOC127814295, TIGD1, RNF139-DT, ENSG00000272916, VPS13B, UBL5, C6orf120, ARFGAP2, MFF, ZFTRAF1, LINC02614, TRIP10, ENSG00000239985, DHCR7, CWC27, SLC35G1, ENSG00000275646, PPP1R8, DNAAF10, NDUFV1-DT, RPS16, FCHSD2, ZBTB35, DLST,
RAD50, GSDMD, ENSG00000267477, NAGPA, RPL8, SRSF11, RND2, C2orf92, GPX1, LINC03146, IARS1, LRRCC1, VPS9D1, HCCS, DDX42, SNX30-DT, LUC7L3, RPS27A, ENSG00000246334, FAM149B1, RWDD1, ASF1B, MRPL32, KLF11, ERGIC2,
DDN, TAS1R1, ATR, TMEM97, DUS2, UBE2I, ENSG00000231170, NXT2, HSPA8, KDM4B, ENSG00000267110, ST13, ABLIM1, SNTG2, INO80B-WBP1, ITGA2, ID1, PAK1IP1, CLN3, ENSG00000275645, SLC61A1, TXNRD1, ACAP3, TCF12, GPN3,
SETDB2, NOL9, CTNNA1, U2SURP, APBB3, MPV17, PHLDB1, ABHD2, SETD3, ZBTB17, AC145285.3, CIAO2B, MDM4, SGCA, ENSG00000115239, SLC16A1, ATL3, AC008115.1, AC011815.1, PTPRM, RO60, TEDC1, IRGQ, AL360012.1, YIPF6,
MAL2, TIMM50, MZT2B, PDS5A, DHODH, PTPRF, PIWIL2, NAALADL2, NSA2, USP2-AS1, ISOC2, MEF2D, HIF1AN, AC068205.2, LOC124904634, BLOC1S2, CLN6, CKLF-CMTM1, LAS1L, RN7SL832P, EIF5B, SLU7, PSMA3-AS1, ODF2L, INTS1,
ZZEF1, MDN1, AL354919.2, SUPT7L, DPP3P2, RANBP2, AC137630.3, TET1, NIF3L1, TMEM242, F12, TOMM5, SZRD1, RPL24, BMS1P4-AGAP5, GLUD1P3, RALGAPB, TATDN2, THSD7A, DDX24, SLC7A7, SUN3, NOP10, CTNNB1, DBF4,
SSTR5, SERTAD2, LTAP1, ABHD14B, ARHGEF10, DUSP2, DPY19L4, ATG13, ASTN2, AC007881.3, AP3S1, NCEH1, AKIRIN1, CIRBP, KIF14, SLC20A1, RNU6ATAC, ZNF692, COL6A4P1, VWA7, H4C1, ENSG00000262879, MIPEP, ANK1, AC128687.2,
CSRP1, ENSG00000261067, ENSG00000238123, ARHGAP24, STT3A-AS1, PRRG2, ALAS1, SIRAL1, RRAGB, AL512288.1, NR2F6, BBLN, HEATR5A, MCMBP, FBXL17, ESR2, CWC25, MIR4999, KDSR, AL391069.3, RPL34, ELP6, RPL38, SCAP, TNRC6B,
SNRPD3, TRMT10C, ENSG00000270316, APTX, ENSG00000253582, FBXO38, WDR41, ENSG00000204196, ENSG00000264668, SLC4A1AP, MIR3193, VPS72, HTATIP2, LAMTOR3, CTSA, CNKSR1, ENSG00000232298, PLAGL2, SNHG12, ILF3, EIF2B3, EGFR, TANK, SNRPC, ENSG00000280426,
ARNT2-DT, TMEM127, ASCC1, TBC1D13, BHLHE40, ENSG00000105793, COPS4, NUP43, MRPL9, KRTCAP2, RTRAF, AC254633.1, IER3, MCCC1, RDH10-AS1, FASTK, CARD8-AS1, ENSG00000254223, LMNB1-DT, LYPD6B, TSLIG2, HEATR5A-DT, RNF14, SEPSECS, MRPL3,
NDUFA13, POLR2C, CDK2AP1, PRPF40A, ZNF653, ARFGAP1, ENSG00000277782, SBF2, TAF2, NAGLU, ENSG00000258924, POLDIP2, RPS14, TRIM46, FKTN-AS1, REV1, PRPF6, PRKRIP1, MIR4727, EXD3, ENSG00000255234, RPS28, STOML2, WASHC5, MRPL4
